Organism: Homo sapiens
Source: ChEA3 tissue library, adipose
Content: genes co-expressed with the factor in samples of this tissue

Co-expressed genes (300):
ZAN, GOLGA6L2, KLK15, APOC2, MUC6, GPR179, PNMA5, KRTAP10-10, SLC22A8, KLK4, FOXP3, GRM4, SCRT2, RP11-989E6.11, GNG13, DNM1P34, PRR36, RP11-98J23.1, CPNE6, KNCN, MUC2, JPH4, PAX2, CHRNA4, REXO1L6P,
HTR3C, MUC4, RP3-407E4.3, DNM1P31, KCNH4, DDX11L16, SPATA31A1, EPHA8, AC069513.1, GFY, LLNLR-304A6.2, RP11-1023L17.2, IGFN1, GOLGA8G, U82671.8, OTOG, KCNJ9, CT476828.21, CT476828.5, PLA2G2F, RP11-794P6.2, SPATA31B1P, POM121L6P, CGB7, OPN1MW,
LHFPL4, KCNC1, MUC12, RP11-104H15.12, U82695.5, MFRP, ZDHHC22, GOLGA6D, RP11-24M17.5, RP11-823P9.3, RTP5, FGD5P1, CARMIL3, FOXN1, AC079355.1, MUC3A, CAPN13, LL0XNC01-16G2.1, ACTL9, RP11-404K5.2, FOXB1, ALG3P1, GSX1, KRTAP10-11, CACNA1F,
SPMAP2, RP11-483E23.2, EPS8L3, SCRT1, SPATA31E3P, EMX1, TMEM179, CYP2F1, PGLYRP2, GRM2, ABC13-47488600E17.1, USP17L11, AC026369.1, NPBWR2, AC009299.4, DNAJB8, RP1L1, OTX1, USP17L23, C10orf71, C3P1, NCAN, PLK5, SOHLH1, GGT3P,
HTR6, COL2A1, KCNT1, C19orf84, SLC23A1, MUC17, POM121L3P, HOXB1, CFAP99, ACTL11P, CYP2A13, ACTL6B, TULP1, SLC6A11, TMEM91, PAX4, AC105339.1, SLC34A1, MUC5B, ST8SIA2, CACNA1B, SLC6A7, SLC6A3, CYP2A7P1, PALM3,
AC114783.1, ASIC4, MPIG6B, ATP6V0CP1, TBX6, PSMB11, TMEM235, CACNG8, HCN4, FAM90A27P, PRR30, ONECUT1, RP11-797H7.1, ODAD1, DAO, GRID2IP, PNCK, INHBC, CARMIL2, TMPRSS6, RSPO4, RP11-342M3.2, KLK2, REXO1L1P, HTR1A,
SLC47A2, KLK3, KRT42P, PRSS27, SLC12A3, ODAD3, RP11-216N14.5, ODF4, COX6B2, FGF22, GPR55, KRT16P1, NAT16, GOLGA6L17P, NXF5, CALB1, KEL, GOLGA6L1, SYT3, CREB3L3, RP11-692E14.1, SRRM1P3, GOLGA6L6, CCDC33, CATSPERG,
GPR148, AQP6, LMX1B, C16orf96, ZIC3, FBN3, DPYSL5, USP17L24, USP17L25, USP17L26, TUBB4A, SPACA6, SSX2, MAPK4, FAM169BP, GABRP, SDR42E2, B3GALT5, TNFRSF13B, SIAH3, PRR21, ASCL1, RASGEF1A, KLK14, DISP3,
PRRT1, PRSS45P, MAGEA4, TP53TG3E, SPATA31A5, ERVW-2, HAP1, C13orf42, PROM2, KRT3, FKBP4P7, OR10P1, VRTN, MTND5P31, DBF4B, MAGEC3, MUC5AC, RP11-432M8.5, TEX13B, RP11-240B13.2, HRH3, SACK1C, KIR2DL5A, KLHL35, FAM131C,
RP11-395L14.13, FEV, ITIH6, IL13, AC008132.13, CCDC27, OR10H5, SLC28A1, KRTAP10-8, KIR2DP1, SDK2, OPTC, IGLON5, FAM221B, IGDCC3, OR5BD1P, MROH7, STRC, B3GNT6, MUCL3, BSND, ZFHX2, AVPR1B, CIMIP5, RP11-147B8.4,
KRT9, GAB4, HMGB1P39, TTC9B, PROKR2, VAX1, LRTM2, SCGB3A2, RP11-382D8.5, DUOXA1, RP11-798K23.3, CTC-281F24.5, ONECUT3, AMHR2, RP11-21G15.1, RP11-702C7.2, CRX, RP11-1379J22.7, IFNL3, FAM27D1, PPP2R2C, CASP14, DKKL1, RTBDN, SLC22A7,
MAGIX, KRTAP10-3, NXF2B, PRR20C, PRSS33, CROCC2, SCGB2B2, RP11-632K20.6, RP11-75A9.1, MAB21L4, PCSK5, GOLGA6L22, GJB4, GOLGA6L7, NUTM2HP, IGFL1, GRIK4, SLC6A10P, SULT2B1, CBX1P5, SP7, ISLR2, BEGAIN, CELF3, USP17L14P

Transcription factor: FOXI2 (forkhead box I2)
